Set: Audiometry, Pure-Tone
Species: Homo sapiens
Database: Harmonizome dataset dbGAP Gene-Trait Associations
Description: disease cluster belonging to disease group other (Genetic Association Database)
Set type: trait
Association: gene-trait associations curated from genetic association studies
Measurement: genetic association by data aggregation from genome-wide association and other genetic association studies

Genes (14):
DMD, MIR99AHG, PTPRO, SLC24A4, GALNT17, HIP1, CDH12, FAT3, PRKCB, PAK1, ETV1, NALF1, TRPC4, DPYSL3
